Gene list: Tumor Necrosis Factors
Species: Homo sapiens
Database: Enrichr library PhenGenI Association 2021
Set type: genes mapped to variants associated with a trait
Resource: https://www.ncbi.nlm.nih.gov/gap/phegeni

Genes (50):
- ALPL (alkaline phosphatase, biomineralization associated)
- ARL2BPP6 (ARF like GTPase 2 binding protein pseudogene 6)
- ATP10B (ATPase phospholipid transporting 10B (putative))
- C6orf118 (chromosome 6 open reading frame 118)
- CBLN2 (cerebellin 2 precursor)
- CD84 (CD84 molecule)
- CDC42EP3 (CDC42 effector protein 3)
- CDH18 (cadherin 18)
- CERS6 (ceramide synthase 6)
- CNTNAP4 (contactin associated protein family member 4)
- CSMD2 (CUB and Sushi multiple domains 2)
- CST2 (cystatin SA)
- CST5 (cystatin D)
- GFRA1 (GDNF family receptor alpha 1)
- GTSCR1 (Gilles de la Tourette syndrome chromosome region, candidate 1)
- HSPE1P1 (heat shock protein family E (Hsp10) member 1 pseudogene 1)
- KRT19P1 (keratin 19 pseudogene 1)
- LARP1BP3 (LARP1B pseudogene 3)
- LINC00298 (long intergenic non-protein coding RNA 298)
- LINC00706 (long independently transcribed non-coding RNA 706)
- LINC00924 (long independently transcribed non-coding RNA 924)
- LINC01483 (long independently transcribed non-coding RNA 1483)
- LMO4 (LIM domain only 4)
- LOC101928156 (uncharacterized LOC101928156)
- MAFB (MAF bZIP transcription factor B)
- MAP3K7 (mitogen-activated protein kinase kinase kinase 7)
- MIR106A (microRNA 106a)
- MIR146A (microRNA 146a)
- MIR4464 (microRNA 4464)
- MIR4719 (microRNA 4719)
- MOB3B (MOB kinase activator 3B)
- NIFKP2 (NIFK pseudogene 2)
- NLRP10 (NLR family pyrin domain containing 10)
- NR2F2-AS1 (NR2F2 antisense RNA 1)
- OR10A3 (olfactory receptor family 10 subfamily A member 3)
- PDE3A (phosphodiesterase 3A)
- PKD1L3 (polycystin 1 like 3, transient receptor potential channel interacting)
- PON1 (paraoxonase 1)
- PRKCQ-AS1 (PRKCQ antisense RNA 1)
- QKI (QKI, KH domain containing RNA binding)
- QPCT (glutaminyl-peptide cyclotransferase)
- RBM26 (RNA binding motif protein 26)
- RIMS1 (regulating synaptic membrane exocytosis 1)
- RPL23AP8 (ribosomal protein L23a pseudogene 8)
- RPL31P31 (ribosomal protein L31 pseudogene 31)
- RPL36AP10 (ribosomal protein L36a pseudogene 10)
- RPS19P3 (ribosomal protein S19 pseudogene 3)
- SEC63P2 (SEC63 homolog, protein translocation regulator pseudogene 2)
- SLCO1C1 (solute carrier organic anion transporter family member 1C1)
- WDR27 (WD repeat domain 27)
